Organism: Homo sapiens
Source: miEAA, GO Annotations indirect mature

microRNAs (5):
- hsa-miR-1236-3p
- hsa-miR-339-5p
- hsa-miR-578
- hsa-miR-645
- hsa-miR-670-5p

microRNA set: retinol O-fatty-acyltransferase activity (GO:0050252)
